Organism: Homo sapiens
Source: DSigDB
Evidence: PubChem bioassay activity

Targets (5):
- ABCB1 (ATP binding cassette subfamily B member 1)
- CYP1A2 (cytochrome P450 family 1 subfamily A member 2)
- MAP3K3 (mitogen-activated protein kinase kinase kinase 3)
- MAP4K2 (mitogen-activated protein kinase kinase kinase kinase 2)
- PADI4 (peptidyl arginine deiminase 4)

Compound: fenbufen
